L-tyrosine binding
Macaca mulatta, Gene Ontology annotations

Binding to L-tyrosine, 2-amino-3-(4-hydroxyphenyl)propanoic acid.

Identifier: GO:0072545
Synonyms: L-Tyr binding
Parent terms: is a amino acid binding; is a carboxylic acid binding; is a cation binding
Aspect: molecular function
Evidence codes: IBA biological aspect of ancestor; IEA electronic annotation

Genes annotated directly (2):
- YARS2 (tyrosyl-tRNA synthetase 2): enables, IEA
- GPR143 (G protein-coupled receptor 143): enables, IEA; IBA
